Organism: Sus scrofa
Source: Gene Ontology annotations
Aspect: molecular function
Evidence codes: IBA biological aspect of ancestor; IEA electronic annotation; IMP mutant phenotype; ISS sequence or structural similarity

Genes annotated directly (13):
- CNTF (ciliary neurotrophic factor): enables, IBA; IEA; ISS
- CLCF1: contributes to, IEA | enables, IBA; IEA
- IL12B (interleukin 12B): contributes to, IBA; IEA
- IL12A (interleukin 12A): contributes to, IBA; IEA
- BMP2 (bone morphogenetic protein 2): contributes to, IEA | enables, IBA; IEA
- VEGFA (vascular endothelial growth factor A): enables, IEA; ISS
- INHBA (inhibin subunit beta A): enables, ISS; IBA; IEA
- CSF2 (colony stimulating factor 2): enables, IBA; IEA; ISS
- IL18 (interleukin 18): enables, IMP PMID:10843730; IEA; IBA; ISS
- CRLF1: contributes to, IEA
- IL23A (interleukin 23 subunit alpha): contributes to, IEA | enables, IEA
- BMP6 (bone morphogenetic protein 6): contributes to, IEA | enables, IBA
- TIMP1 (TIMP metallopeptidase inhibitor 1): enables, IEA; ISS

Genes annotated directly: enables, IBA (54):
P49879, IFNE, IFN-ALPHA-10, WNT6, IFN-ALPHA-1, WNT10B, BMP7, A0A5G2QHB7, LOC100156936, IFN-OMEGA-5, GDF6, GDF5, BMP10, IFN-OMEGA-7, TGFB3, IFN-ALPHA-15, WNT9B, INHA, WNT9A, LOC100737904, WNT5B, BMP8A, INHBC, IFN-ALPHA-8, IFN-DELTA-6,
IFN-OMEGA-2, WNT10A, WNT16, A0A4X1W6J7, GDF10, A0A8W4F7R3, WNT11, WNT3, CTF1, TGFB2, IL15, A0A8W4FF75, WNT8B, FAM3A, LTA, A0A4X1TMD3, IL22, LOC100155760, FAM3B, IFN-DELTA-2, WNT2B, GDF7, GDF3, LOC100620374, INHBB,
WNT3A, WNT8A, GDF11, BMP15

Genes annotated directly: enables, IEA; IBA (16):
CD40LG, CSF1, CSF3, IL10, IL1A, IL1B, IL28B, IL29, IL33, IL6, LIF, LOC102161030, LOC110255300, LOC110258578, LTB, OSM

Genes annotated directly: enables, IBA; IEA (32):
EDA EPO FAM3C FASLG GDF2 IFNB1 IFNG IL11 IL19 IL2 IL20 IL24 IL26 IL5 IL7 IL9 INHBE LEFTY2 LOC100524517 MIF MSTN NODAL SCG2 TGFB1 TNF
TNFSF11 TNFSF12 TNFSF13 WNT1 WNT2 WNT5A WNT7A

Genes annotated directly: enables, IEA (35):
- ALKAL1 (ALK and LTK ligand 1)
- ALKAL2 (ALK and LTK ligand 2)
- CCL1 (C-C motif chemokine ligand 1)
- CCL19 (C-C motif chemokine ligand 19)
- CCL20 (C-C motif chemokine ligand 20)
- CD70 (CD70 molecule)
- CNTFR (ciliary neurotrophic factor receptor)
- CXCL8 (C-X-C motif chemokine ligand 8)
- EDN1 (endothelin 1)
- FLT3LG (fms related receptor tyrosine kinase 3 ligand)
- IL13 (interleukin 13)
- IL16 (interleukin 16)
- IL17A (interleukin 17A)
- IL17B (interleukin 17B)
- IL17C (interleukin 17C)
- IL17D (interleukin 17D)
- IL17F (interleukin 17F)
- IL1RN (interleukin 1 receptor antagonist)
- IL25 (interleukin 25)
- IL4 (interleukin 4)
- IL6ST
- KITLG (KIT ligand)
- LIFR (LIF receptor subunit alpha)
- LOC110258579 (interleukin-1 beta-like)
- NDP (norrin cystine knot growth factor NDP)
- SECTM1 (secreted and transmembrane 1)
- THPO (thrombopoietin)
- TNFSF13B (TNF superfamily member 13b)
- TNFSF14 (TNF superfamily member 14)
- TNFSF15 (TNF superfamily member 15)
- TNFSF18 (TNF superfamily member 18)
- TNFSF4 (TNF superfamily member 4)
- TNFSF8 (TNF superfamily member 8)
- TNFSF9 (TNF superfamily member 9)
- TSLP (thymic stromal lymphopoietin)

Further genes annotated to more specific terms (37):
- A0A286ZQ00
- A0A287BFR1
- A0A8W4F6C3
- AMCF-II (alveolar macrophage-derived chemotactic factor-II)
- CCL11 (chemokine (C-C motif) ligand 11)
- CCL14 (C-C motif chemokine ligand 14)
- CCL16 (C-C motif chemokine ligand 16)
- CCL17 (C-C motif chemokine ligand 17)
- CCL2 (chemokine (C-C motif) ligand 2)
- CCL21 (C-C motif chemokine ligand 21)
- CCL22 (C-C motif chemokine ligand 22)
- CCL24 (C-C motif chemokine ligand 24)
- CCL25 (C-C motif chemokine ligand 25)
- CCL26 (C-C motif chemokine ligand 26)
- CCL27 (C-C motif chemokine ligand 27)
- CCL28 (C-C motif chemokine ligand 28)
- CCL3L1 (chemokine (C-C motif) ligand 3-like 1)
- CCL4 (C-C motif chemokine ligand 4)
- CCL5 (C-C motif chemokine ligand 5)
- CCL8 (chemokine (C-C motif) ligand 8)
- CKLF (chemokine like factor)
- CX3CL1 (C-X3-C motif chemokine ligand 1)
- CXCL10 (C-X-C motif chemokine ligand 10)
- CXCL11 (C-X-C motif chemokine ligand 11)
- CXCL12 (C-X-C motif chemokine ligand 12)
- CXCL13 (C-X-C motif chemokine ligand 13)
- CXCL14 (C-X-C motif chemokine ligand 14)
- CXCL16 (C-X-C motif chemokine ligand 16)
- CXCL2 (chemokine (C-X-C motif) ligand 2)
- CXCL9 (C-X-C motif chemokine ligand 9)
- GPR15LG (G protein-coupled receptor 15 ligand)
- LOC100516039 (C-C motif chemokine 23)
- LOC100520680 (platelet factor 4)
- LOC100525396 (growth-regulated protein homolog gamma-like)
- LOC110260932 (uncharacterized LOC110260932)
- PPBP (pro-platelet basic protein)
- XCL1 (chemokine (C motif) ligand 1)

GO term: cytokine activity
The activity of a soluble extracellular gene product that interacts with a receptor to effect a change in the activity of the receptor to control the survival, growth, differentiation and effector function of tissues and cells.
Identifier: GO:0005125
Parent terms: is a receptor ligand activity
Child terms with annotated genes: chemokine activity (41)
